Organism: Candida parapsilosis CDC317
Source: Gene Ontology annotations
Aspect: cellular component
Evidence codes: IEA electronic annotation

Genes annotated directly (1):
- KAR2 (Hsp70 family ATPase): located in, IEA

GO term: perinuclear endoplasmic reticulum lumen
The volume enclosed by the membranes of the perinuclear endoplasmic reticulum.
Identifier: GO:0099020
Parent terms: is a endoplasmic reticulum lumen; part of perinuclear endoplasmic reticulum
